Gene list: PMC3515772-11481 2012 9409 MOESM1 ESM.xls-HAND Vs AD-Up-regulated Genes In HAND And AD
Species: Homo sapiens
Database: Enrichr library Rummagene signatures
Study: PMC3515772
Set type: gene sets mined from supplementary tables of open-access papers
Resource: https://rummagene.com/

Labelled up (378):
CNOT2 TAP1 GLIS3 CEP55 MT2A RELA GBP1 CCNA2 MS4A14 HLA-DMA ADORA3 NLRC5 TRIM69 CD14 LCP1 ARFGAP3 PIM1 LILRA2 MAFF UCP2 AEBP1 PTPN13 RGS1 CDC42EP1 PTPRC
CTSC SPSB1 ITGB4 LATS2 CLMN CYP27A1 ZZZ3 CHSY1 CYBB DTNA EPSTI1 HLA-DQA1 GSN DDB2 VIM RNF130 DYNLT1 CD163 LRRFIP1 LBR SOCS3 BRPF1 IRS2 EFEMP1 LHFPL2
PSMB8 CXCL16 GALNT7 MATN2 CTSZ BAZ1A NGFR MNDA CXCL1 LILRB2 HLA-DRB3 PMP22 ATF4 HSPA5 CYRIB PPIB C4B LILRA3 P4HA1 FCGR1A IL12RB1 IFITM2 LAT2 NOD2 LGALS3
CCR1 GADD45A DIP2C IFITM1 ACTB FCGR2C CYP2J2 FZD5 UBE2I MAN2A1 ADD3 PNRC1 PLP1 ALOX5AP SAMSN1 UHRF2 HLA-DQB1 ITGB2 FCGR2A REXO2 DDR1 ABCE1 RPS6KA1 RER1 SLA
EFNA1 MAT2A LYN IRF2 VPS13C ANXA5 CFI C4B_2 SLC1A2 SAP30 CERS2 LILRA1 SLC16A3 ARHGAP17 PRDX1 AZGP1 RAB13 BHLHE41 ZFP36L2 DEPP1 TMBIM1 APLP1 FGL2 LILRA4 GLS
CHN2 KAT7 SH3GLB1 ZC3HAV1 FGD2 TPBG ARAF TGFBI OR7A17 STOM PYHIN1 CD300LF DPYD ADRB2 CASP7 SLC4A5 CCL2 GNG11 ABCA1 RAMP1 TIFA MYH11 ITPKB HLA-DQA2 FAS
GFAP PPP2R1B PLXND1 LRRC1 C4A PARP9 GM2A FAM167A LGALS3BP CXCL2 STAT3 EIF1AX AIF1 SPP1 ECM2 TOB1 UGT8 MAP3K20 MAFB GBP2 SPTLC2 TAGLN2 FTL SERPINB1 TLR2
KLHL21 ENO1 OASL OSBPL11 TKT CSRP1 ABI3BP LRP10 HPS3 SERPINA1 EIF1AY IL10RB S100PBP OLIG2 CRTAP TMEM140 LTBP1 SORT1 RAC2 BTG1 TNFSF13 SCIN MYD88 LST1 FCGR1BP
SQOR ALDH3A2 HLA-DRB4 CGGBP1 GJA1 KCNJ10 HLA-DQB2 BACE2 S100A4 IRF7 TNS2 PLOD2 MTHFD2 IRF2BP2 EFHD1 LILRB5 BTK B2M HOXD3 ZMYM4 YBX3 HLA-DRB1 IFNLR1 AKR1C1 OR7A10
PLSCR1 GPI DOCK5 ZFP36L1 HLA-DRB5 ANO6 MT1X RP2 TGFB2 TFEC S100A10 CALCOCO2 S100A11 LMO2 CAPN3 PREX1 CLIC1 POLDIP3 RAB40A SLC26A9 FTH1 IFIT2 FOS CD44 LRRC3B
CFHR2 VCAM1 CSF1R DDR2 HLA-DOA CFHR1 AFF1 PTTG1IP MAG SERPING1 IFIH1 PCID2 HLA-DRA SLC7A2 NANOS1 BIRC3 SLAMF8 BBOX1 DTX3L TMEM45A CXCL3 FYB1 PSEN1 CEBPB CA2
CXCR4 CTBP2 GBP3 TNC SLC7A7 FCER1G FAABTP RAP1A UBE2L6 CTSS CLU DSE APLNR NPC2 FCGBP ITGB5 PSMA3 CPT1B MGST1 NUPR1 CD74 CD99 PSMB9 RAB40B ATP11A
SOCS6 FPR1 KCTD7 RAB40AL SALL1 BCL6 SH3PXD2B TRIM52 ITPR2 LILRB1 SMG1 MTUS1 MSN APOC2 BST2 PARP14 FAM222A PAX6 HILPDA IFNGR2 ANGPT1 SLC25A24 ETV5 SUCLG2 GALNT10
FNDC3B CSTB SGK1 IFITM3 FZD7 SERPINA3 OAS2 LITAF PIK3AP1 PXDC1 RSAD1 LAPTM5 CD151 PTGER4 BMP2K IP6K3 EZR FCGR2B PLAAT3 FCGR3A TPD52L2 PRIMA1 CD9 AQP1 LILRA6
SLC39A14 GPNMB MBP RIGI HTR4 CSNK1A1 AKR1C4 AKR1C3 TYROBP LDLRAD4 ZNF367 CLDN23 ITGAM TGFBR3 ADM SMAD1 SHMT2 AKR1C2 VAT1 IFI30 FCGR3B VCAN LY96 TF RFFL
MS4A7 CFAP43 ACTL6A
